glaucoma, open-angle; low tension glaucoma; ocular hypertension
Homo sapiens, Harmonizome dataset GAD Gene-Disease Associations

disease cluster belonging to disease group vision (Genetic Association Database)

Set type: disease
Association: gene-disease associations curated from genetic association studies
Measurement: genetic association by data aggregation from genome-wide association and other genetic association studies

Genes (10):
CDH1, CDKN1A, CYP1B1, GSTM1, GSTT1, MTHFR, NOS3, OPA1, TNF, TP53
